# CRC binding targets

Organism: Arabidopsis thaliana
Source: Plant Cistrome DAP-seq (O'Malley et al. 2016)
Assay: DAP-seq on PCR-amplified, unmethylated leaf genomic DNA
Peaks: 1065
Target rule: peak summit from 1,000 bp upstream to 200 bp downstream of the gene start

Genes with a peak near their start (320):
VIK, AT1G74490, AT1G20300, AT3G14250, NAP57, SAMDC, AT2G18010, AT1G58122, XBAT31, MYB69, AT3G52920, AT3G44713, AT3G41979, AT2G25312, AT3G50337, MEE23, AT5G16430, AT2G20562, AIR9, AT3G19035, AT1G60340, SCRL3, AT3G54830, AT2G44600, AT3G62499,
PUB25, RVE2, IBH1, CSLD1, CRK, UBQ4, SHM4, bZIP4, CYP705A27, PMEI1, AT5G53990, AT1G79570, AT5G18475, BGAL12, AT3G13370, AT2G33180, ECA3, CLE17, AT4G35130, AT1G70030, RLP38, AT3G47342, AT1G42960, AT5G58420, AT3G60560,
PGA4, KOM, AT1G67800, CYP705A2, CSLB02, MIR416, AT1G23570, AT3G29305, AT3G09020, AT3G54520, AT5G06110, PHT4;2, AT4G02715, CRK34, AT4G35905, AT5G15815, AT2G34185, AT5G42825, PAP2, CYP705A6, AT4G37850, AT4G02450, AT5G52780, KMS1, RTFL5,
AT4G16230, XSP1, AT5G58400, AT5G15820, BGLU28, AT5G44410, AT5G54630, AT1G65907, CYP84A4, AT1G03495, FAR7, 5PTase12, AT3G56408, AT4G01740, AT1G31040, AT5G60060, AT5G05960, AT1G52330, RKD2, AT4G16165, AT5G58830, AT1G43667, AT3G49460, AT4G15520, AT1G12320,
BGLU31, AT1G51080, PME38, AT5G66860, MIR2111a, AT3G10760, AT1G02710, AT5G44360, LEP, AT4G31136, AT3G13062, AT1G22230, MUB5, GALS3, AT4G34332, IAA28, GUT2, STS, ATP-PRT2, AT5G07170, PBE1, AT1G19230, ACD11, AT1G08590, PFK5,
AT2G42650, AT3G48220, CYP91A2, ESR1, AT2G44925, AT4G05632, AT1G57980, ASN3, CCD8, AT5G12360, AT3G24250, DND1, FMO GS-OX1, AT4G10520, AT1G04445, MIR165b, AT4G22630, RR23, EC1.4, CVL1, JAR1, AT1G28375, AT5G02480, AT2G01023, AT5G41500,
AT1G76280, AT4G23680, AT1G34520, AT5G16235, PIP2B, HVA22E, AT1G65870, TPS02, OEP37, AT2G43140, AT3G45440, AT4G16670, AT4G16835, AT2G12475, AT3G22520, AT1G30020, AT2G38180, NDF5, PHL1, PRA1.A1, AT1G02810, AT5G59230, cpHsc70-2, AT3G13950, AT2G23067,
PRA1.B2, AT3G02468, AT5G45095, PMT1, OCT2, AT2G40640, AT3G24450, AT3G29270, AT1G30740, AT5G49900, AT3G01260, AT4G31480, AT4G16220, CYP712A2, AT3G57340, APT1, AT3G13061, AT1G60830, AT3G53668, RHS18, ATATH8, AT5G47970, AT1G75260, AT1G05291, AT5G65340,
DOF4.3, MIR156g, AT2G43890, AT1G52325, EOL2, AT3G47210, AT5G10530, AT5G48270, RPS28, AT2G29340, ATERDJ2A, RALFL9, AT1G29620, AT1G78170, ACL, AT4G31130, AT5G12323, AT3G53670, AT4G15242, AT2G14830, ESP4, AT2G38646, PSBR, UGT71C2, AT5G12850,
AT4G26180, AT2G08986, PIRL5, PLC1, BAS, SDR2, AT2G34000, AT1G60200, GID1B, KNAT6, AT5G53080, AT2G25640, CNGC17, AT3G59068, AT4G01735, MYB46, NEK2, AT4G00467, AT1G75550, RTM1, AT1G67000, UGD2, SKdZeta, ICDH, AT2G17043,
MLP43, CYP86C1, MIR822, BRIZ1, AT1G59880, AT1G17285, AT3G15350, AT3G13432, AT3G46270, AT1G61260, NPL41, AT2G05970, LOH2, AT2G26720, AT5G46000, AT4G37510, AT4G39360, AT1G68220, AT3G27360, CLC-B, AT2G38380, AT5G16240, AT1G44941, AT5G26730, AT2G30985,
DIS1, AT4G27652, AT5G51845, CKL6, AT2G42640, WIP3, PYL5, UBC34, AT5G44990, TET4, AT1G72200, AT5G10540, AT2G15610, AT3G11920, AT3G09800, AT1G66060, AT4G31470, AT1G12310, AT5G22400, AT1G61065, AT1G53400, AT4G28840, VPS24.1, AT5G59020, IDH-VI,
RK1, AT1G43770, AT2G25780, AT5G47330, SLP2, Y14, AT1G72420, AT4G32110, AT3G57157, LBD14, AT1G53710, AT2G02640, ZFP3, AT1G58120, AT1G29480, AT3G11325, AT5G55350, AT5G02860, AT5G15240, MIR166f

Family: C2C2YABBY
Product: Plant-specific transcription factor YABBY family protein
GEO sample: GSM1925164
